Brain Injuries
Mus musculus, Rat Genome Database disease ontology annotations

Acute and chronic (see also BRAIN INJURIES, CHRONIC) injuries to the brain, including the cerebral hemispheres, CEREBELLUM, and BRAIN STEM. Clinical manifestations depend on the nature of injury. Diffuse trauma to the brain is frequently associated with DIFFUSE AXONAL INJURY or COMA, POST-TRAUMATIC. Localized injuries may be associated with NEUROBEHAVIORAL MANIFESTATIONS; HEMIPARESIS, or other focal neurologic deficits.

Identifier: DOID:9000998
Synonyms: Acute Brain Injuries; Acute Brain Injury; Brain Injury; Brain Laceration; Brain Lacerations; Focal Brain Injuries
Parent terms: is a Craniocerebral Trauma; is a brain disease
Child terms with annotated genes: traumatic brain injury (71); brain compression (1); Diffuse Brain Injuries (2); Chronic Brain Injury (2)
Evidence codes: EXP inferred from experiment; IAGP association of genotype and phenotype; IDA direct assay; IEP expression pattern; IMP mutant phenotype; ISO sequence orthology

Genes annotated directly (251):
- Rela: ISO PMID:18288455
- Myoc: ISO PMID:12799138
- Robo3: ISO PMID:16262652
- Casp3: treatment, ISO PMID:20888848
- Ces1d: ISO from CTD PMID:23159883
- Stat3: ISO PMID:21596098; ISO PMID:22145815; ISO PMID:22827467
- Ptprz1: ISO PMID:12088737
- P2ry1: ISO PMID:19115395
- Eif2s1: ISO PMID:11526986
- Anp32a: ISO PMID:24385964
- Snw1: ISO PMID:22965216
- Bmpr2: ISO PMID:9080432
- Tnfrsf26: EXP from CTD PMID:23159883
- Apoe: ISO from GAD PMID:15118671
- Sstr4: ISO PMID:11879809
- Sstr3: ISO PMID:11879809
- Timp1: ISO PMID:10719361
- Il6: ISO PMID:10027774; ISO from CTD PMID:19800810
- Ager: IMP PMID:22915134; IMP PMID:24859607; ISO PMID:22491548
- Jak2: ISO PMID:21596098
- Aifm1: ISO PMID:12091479
- Pias1: ISO PMID:21545521
- Il1b: ISO PMID:16024175; ISO PMID:17612572; ISO from CTD PMID:19800810; 1 more
- Prf1: ISO PMID:20537642
- Tnfsf10 (tumor necrosis factor (ligand) superfamily, member 10): ISO from CTD PMID:23159883
- Cd40lg: ISO PMID:11755016 | treatment, ISO PMID:25972624
- Ticam2: ISO from CTD PMID:21549006
- Cast: severity, ISO PMID:15307896
- Mir132: ISO from CTD PMID:23159883
- Cd40: treatment, ISO PMID:23924471
- Traf4: ISO from CTD PMID:23159883
- Crp: disease progression, ISO PMID:24456846
- Apaf1: ISO PMID:11567033
- Vegfb: ISO PMID:12230324
- Il12rb2: ISO from CTD PMID:23159883
- Mif: ISO PMID:15922484
- Trf (transferrin): ISO PMID:22538758
- Cxcl1: ISO PMID:19471279
- Tnf: ISO PMID:10674461; ISO from CTD PMID:19800810
- Bax: treatment, ISO PMID:20888848
- Hspb1: ISO PMID:11746764
- Sstr2: ISO PMID:11879809
- Gja1: treatment, ISO PMID:23485053
- Hmox1: ISO PMID:23470432
- Hspa4: ISO PMID:22067617
- Gabrb3: ISO from CTD PMID:23159883
- Sncb: IEP PMID:14637093
- Ppargc1a: IEP PMID:22642418 | treatment, ISO PMID:24345766
- Lsg1: ISO from CTD PMID:14499481
- Map1b: ISO PMID:10906717
- Htr7: ISO PMID:22465320
- Il10: ISO from CTD PMID:21549006 | severity, ISO PMID:23075771 | treatment, ISO PMID:23971414
- Robo1: ISO PMID:16262652; ISO PMID:26550694
- Bysl (bystin-like): ISO PMID:15305856
- Tlr9: ISO from CTD PMID:21549006
- Atp5pd (ATP synthase peripheral stalk subunit d): treatment, ISO PMID:26813465
- Adcyap1: ISO PMID:16689670
- Cd14: ISO from CTD PMID:21549006
- Pdgfa (platelet derived growth factor, alpha): ISO PMID:9645955
- Ccl20: treatment, ISO PMID:22040257
- Nt5e: ISO PMID:21337375
- Npy: ISO PMID:23570732
- Pgr: ISO PMID:23211561
- Th: ISO PMID:21047500
- Hspa1a (heat shock protein family A (Hsp70) member 1A): IEP PMID:21549006; ISO from CTD PMID:21549006
- Mbl2: disease progression, IMP PMID:18183030
- Mmp9: ISO PMID:16671440; ISO from CTD PMID:19631748 | treatment, ISO PMID:24661104
- C1qa: ISO PMID:23808389
- Mdm2 (MDM2 proto-oncogene): ISO PMID:15165363
- Il17rd: ISO from CTD PMID:23159883
- Ank3: ISO PMID:20557305
- Mt3: ISO PMID:10218634; ISO PMID:10595827 | treatment, ISO PMID:16314047
- Parp1: ISO from CTD PMID:17640816
- Epo: ISO PMID:18093155; ISO from CTD PMID:20833152 | treatment, ISO PMID:23063952
- Slit1: ISO PMID:16262652
- Dusp5: ISO PMID:12503083
- Igf1: treatment, ISO PMID:9344566
- Dab2: ISO PMID:15774263
- Alb: ISO from CTD PMID:17188501
- Ifnl3: ISO from CTD PMID:23159883
- Cebpb: IEP PMID:19833158; ISO from CTD PMID:21549006
- Irf1: ISO PMID:12503083; ISO from CTD PMID:21549006
- S100b (S100 protein, beta polypeptide, neural): ISO from CTD PMID:11520488 | severity, ISO PMID:21976236
- Hmgcr: ISO PMID:18562561
- Ptger3 (prostaglandin E receptor 3 (subtype EP3)): ISO PMID:15234107
- Pglyrp1: ISO from CTD PMID:21549006
- Pdgfb (platelet derived growth factor subunit B): ISO PMID:9645955
- Chrm2: ISO from CTD PMID:23159883
- Aif1: ISO PMID:19520144
- Abcc8 (ATP-binding cassette, sub-family C member 8): treatment, ISO PMID:21107131
- Sirt1: treatment, ISO PMID:17970622
- Il31ra: ISO from CTD PMID:23159883
- Mir153: ISO PMID:25089700
- Map2: ISO PMID:20568963; ISO PMID:21401443
- Map1lc3a: ISO PMID:24221859
- Cnp: ISO PMID:20215974
- Sod1: IDA PMID:16248885
- Xdh: treatment, ISO PMID:26528358
- Rchy1: ISO PMID:21728064
- Drd2: ISO PMID:18509630
- Comt: ISO PMID:17240060
- Nqo1: ISO PMID:18787991 | treatment, ISO PMID:20864352
- Sod2: IDA PMID:16248885; ISO from CTD PMID:24462953
- Map3k7: treatment, IEP PMID:33414375; ISO PMID:26100626; ISO PMID:27000704
- Il16: ISO PMID:17983426
- Tlr4: ISO PMID:18316784; ISO from CTD PMID:21549006
- G6pdx: ISO PMID:18501200
- Sparc: ISO PMID:9704602
- Tlr1: ISO from CTD PMID:21549006
- Hp: ISO PMID:23172820
- Birc5: ISO PMID:15453988
- Palld: ISO PMID:12932445
- Csf3 (colony stimulating factor 3 (granulocyte)): ISO from CTD PMID:21549006 | treatment, ISO PMID:24239694
- Ppp3ca: ISO from CTD PMID:14499481; ISO PMID:19751097
- Strn: ISO PMID:16351572
- Vegfa: ISO PMID:12230324; ISO from CTD PMID:18065154
- Actr2: ISO PMID:22120305
- Csf2 (colony stimulating factor 2 (granulocyte-macrophage)): disease progression, ISO PMID:21515263
- Cdkn1a: ISO from CTD PMID:40852845; ISO PMID:9914434
- Sele: ISO PMID:19107536
- Trpm2: ISO PMID:20309649
- Reg3b: ISO PMID:19351265
- Tnfrsf1a: ISO PMID:17074049; ISO from CTD PMID:21549006
- Il2: ISO from CTD PMID:23159883
- Nfe2l2: ISO PMID:18787991; ISO PMID:25089700
- Mpo: ISO from CTD PMID:23159883
- Cask: ISO PMID:25089700
- Cfb: ISO from CTD PMID:17474994
- Bcat1: ISO PMID:10686349
- Ngfr: treatment, ISO PMID:23940017
- Pdgfra: ISO PMID:9645955
- Cyp11a1: ISO PMID:16329132
- Serpinf1: ISO PMID:17709187 | treatment, ISO PMID:20142768
- Epor: ISO PMID:18093155
- Il9r: ISO from CTD PMID:23159883
- Tnfrsf14: ISO from CTD PMID:23159883
- Cyp4f14: ISO PMID:18847377
- Uba52: ISO PMID:17936732
- Ly86: ISO from CTD PMID:21549006
- Casp12: severity, ISO PMID:14675152
- Stat1: ISO PMID:21596098
- Elk1: ISO PMID:15362724
- Aqp4 (aquaporin 4): IMP PMID:21488209; ISO PMID:21083433
- Apod: ISO PMID:10501208
- Pdgfrb: ISO PMID:9645955
- mt-Co2: ISO PMID:11686499
- Cdkn1b: ISO PMID:21728064
- Epha4 (Eph receptor A4): ISO PMID:22318127
- Ptgs2 (prostaglandin-endoperoxide synthase 2): IMP PMID:19719848; ISO from CTD PMID:12410334; ISO PMID:21866634
- Il7: ISO from CTD PMID:23159883
- Foxp1: treatment, ISO PMID:26842647
- Ucp2: ISO from CTD PMID:12858170; ISO PMID:12858170
- Ptgs1: IMP PMID:19719848; ISO PMID:11565600; ISO PMID:12005397
- Fgf2 (fibroblast growth factor 2): ISO from CTD PMID:21269288
- Epas1: treatment, ISO PMID:22960363
- Dnmt1: ISO PMID:19429151
- Acan: ISO PMID:18511192
- Snca: IEP PMID:14637093; ISO PMID:25089700
- Il18r1: ISO from CTD PMID:23159883
- Cspg4: ISO PMID:19473238
- Phb1: ISO PMID:17518533
- Il1rn: ISO from CTD PMID:25665855
- Mbp: ISO PMID:18583256
- Tjp1: ISO PMID:19889224
- Ccr5: ISO PMID:24344922
- Slit3: ISO PMID:16262652
- Eno2: ISO from CTD PMID:34533065
- Apbb1: ISO PMID:12707777
- Avpr1a: ISO PMID:17244947
- Chrna7: ISO from CTD PMID:23159883
- Hcn1: ISO PMID:11726545
- Ngb: severity, ISO PMID:21915648
- C3: ISO PMID:23808389
- Il1a: ISO PMID:16024175; ISO from CTD PMID:21549006
- Mt2: IEP PMID:22363575; ISO PMID:15650329
- Nppb: ISO from CTD PMID:19803787; ISO PMID:23837838
- Nox4: ISO from CTD PMID:36762617
- Il5: ISO PMID:24602693 | treatment, ISO PMID:24530657
- Hmgb1: treatment, ISO PMID:22915134
- Tnfsf12: ISO from CTD PMID:23159883
- Gsk3b: ISO PMID:22643085; ISO from CTD PMID:24675465
- Adra1a: ISO PMID:20974230
- Pecam1: ISO PMID:22658532
- Kcnj10: ISO PMID:20861444
- Pde4d: ISO PMID:23057870
- Ret: ISO PMID:18501516
- Mag: susceptibility, ISO PMID:17156367
- Atg12: ISO PMID:18059433
- Rps27a: ISO PMID:17936732
- Tlr2: ISO PMID:18316784; ISO from CTD PMID:21549006
- Clec4e: ISO from CTD PMID:21549006
- Robo2: ISO PMID:16262652
- Gpx1: ISO PMID:15791111
- Sncg (synuclein, gamma): IEP PMID:14637093
- Bcl2: ISO PMID:18093155 | treatment, ISO PMID:20888848
- Il18: ISO PMID:17188500 | severity, IAGP PMID:17188500
- Fas: IMP PMID:19107989; ISO PMID:16078565
- F2: severity, ISO PMID:21355766
- Icam1: ISO PMID:16230799
- Il1r1: ISO from CTD PMID:21549006
- Casp1: ISO PMID:17188500
- App: ISO PMID:16300758
- Cxcl10: ISO from CTD PMID:21549006
- Casp8: ISO PMID:15590916
- Il4: ISO PMID:24519543
- Jun: ISO from CTD PMID:21549006
- Ccl2: ISO PMID:19210118; ISO from CTD PMID:21549006 | treatment, ISO PMID:11113322
- Gsn: ISO PMID:14588109
- Timp2: ISO PMID:10719361
- Ambp: ISO PMID:14592616
- Astn1: ISO from CTD PMID:14499481
- Becn1: IEP PMID:16874043; ISO PMID:18500386; ISO PMID:24221859; 1 more
- Vim: IEP PMID:19728994; ISO PMID:15527750
- Grm8: ISO from CTD PMID:23159883
- Phb2: ISO PMID:24566151
- Il3: ISO PMID:20717122 | disease progression, ISO PMID:21515263
- Bmp6: ISO PMID:16388909
- Mir183: ISO from CTD PMID:23159883
- Rhoa: ISO PMID:17929039
- Gabrg3: ISO from CTD PMID:23159883
- Eif3e: treatment, ISO PMID:22960363
- Gja5: ISO PMID:21895483
- Skp2: ISO PMID:19852587
- Kdr: ISO PMID:19733172; ISO PMID:21307798
- Tnfrsf13b (tumor necrosis factor receptor superfamily, member 13b): ISO from CTD PMID:23159883
- Gdnf: ISO PMID:18501516
- Bdnf: IEP PMID:20544832; ISO from CTD PMID:15500971
- Ppara: ISO PMID:18562561
- Lep: ISO PMID:21276361
- Fos: ISO from CTD PMID:9630518
- Slit2: exacerbates, ISO PMID:26550694
- Cxcl2: ISO PMID:19210118
- Nos2 (nitric oxide synthase 2, inducible): ISO PMID:11526986
- Cul5: ISO PMID:17010517
- Igf2: ISO PMID:11123717
- Ephx2: IMP PMID:21075124
- Tardbp: ISO PMID:22101322
- Cebpa: IEP PMID:19833158
- Serpinc1: ISO from CTD PMID:21534203
- Dpysl2: ISO PMID:17402852
- Akt1: ISO PMID:16234845
- Tnfrsf13c: ISO from CTD PMID:23159883
- Mir144 (microRNA 144): ISO PMID:25089700
- Apex1: ISO from CTD PMID:11447995
- Il13ra2 (interleukin 13 receptor, alpha 2): ISO from CTD PMID:23159883
- Fmr1: ISO PMID:16510718
- Pawr: ISO PMID:11421591
- Slc18a3: ISO PMID:18848922
- Bad: ISO PMID:15941375
- Thbd: onset, ISO PMID:17895610
- Asic1: ISO from CTD PMID:21307247

Further genes annotated to more specific terms (51):
Adam10, Ahr, Bid, Capn1, Capn2, Casp9, Ccng1, Cd163, Cd8a, Cfl1, Cit, Ctnnb1, Cxcl12, Cyp2d22, Drd1, Drd3, Drd4, Fto, Fubp1, Gnal, Gria1, Hsp90aa1, Itgb1, Lama1, Lamp2,
Lcn2, Mapt, Mettl14, Mir155, Mmp2, Ncstn, Ngf, Nmnat1, Nox1, Nr3c1, Ntrk2, Ocln, Pde10a, Pdyn, Phactr1, Ppp3r1, Ppp3r2, Psen1, Ptger2, Pycard, Sox2, Tgfb1, Tph2, Trp53, Ube4b,
Wnt3a
